Organism: Homo sapiens
Source: Harmonizome dataset DISEASES Text-mining Gene-Disease Association Evidence Scores 2025
Set type: disease
Association: gene-disease associations from automated text-mining of biomedical literature
Measurement: association by text-mining

Genes (49):
CRP, PRTN3, MPO, F2, SERPINC1, MTHFR, DOCK8, DHRS2, F3, CD1A, CD1E, CD1B, ASPG, CD1C, CD4, CD1D, CD207, MALT1, IL6, TNF, ALB, CD19, PALM, IL1B, CD8A,
MUC5B, CSF3, RSPH4A, LTF, IFNG, CARD11, ITGB2, RUNX1T1, PGM3, NBAS, BCL10, GPT, GAB4, WAS, MUC5AC, PTAFR, ERVFRD-1, ERV3-1, CXCL8, CD27, CARD10, IL17A, FOXI3, DHX37

Set: Mastoiditis
A middle ear disease characterized by an inflammation of the mucosal lining of the mastoid antrum and the mastoid air cell system inside the mastoid process. (Human Disease Ontology, DOID_0060322)
